Organism: Homo sapiens
Source: Alliance of Genome Resources disease annotations
Evidence codes: IAGP association of genotype and phenotype

Associated genes (1):
- FBN1 (fibrillin 1): implicated, IAGP

Further genes annotated to more specific terms (2):
LTBP3, ADAMTSL2

Disease: acromicric dysplasia
An osteochondrodysplasia characterized by autosomal dominant inheritance of severe short stature, short hands and feet, joint limitations, mild facial anomalies, skin thickening, and bone abnormalities including delayed bone age, cone-shaped epiphyses, shortened long tubular bones, and ovoid vertebral bodies that has material basis in heterozygous mutation in FBN1 on 15q21.1.
Identifier: DOID:0111243
Synonyms: ACMICD; acromicric skeletal dysplasia; geleophysic dwarfism
Parent terms: is a osteochondrodysplasia; is a Congenital Limb Deformities
Child terms with annotated genes: geleophysic dysplasia (3)
